Organism: Homo sapiens
Source: ChEA3 tissue library, cervix
Content: genes co-expressed with the factor in samples of this tissue

Co-expressed genes (300):
CCN3, GUCD1, EBP, TSPAN3, ELOVL2, LMAN2L, SCD, P2RX5, USP5, SLC35A2, SLC9A6, HDHD5, HROB, ETV5, ELAC2, XRCC6, ACSS2, CD276, JADE3, TIMP4, GGT2P, FXR2, PEX5, CALR, CANX,
SYBU, PDK4, RP11-766F14.2, DPY19L1, AC073621.2, SPAG5, USP11, CNTROB, TMEM250, PCOLCE2, ENO1, CENPV, RP11-350J20.9, COLGALT1, STK32C, QSOX2, ACAT2, ZNF511, ZSWIM3, COPRS, IGSF3, USP22, PIMREG, GDF6, TMED1,
TSR1, NCAPD2, AGPAT5, RPN1, SLC39A1, PCSK9, PREB, MAF1, AC124312.1, LRRC61, PATZ1, DVL2, BORCS6, GHDC, PES1, C1QBP, SLC27A4, MAN1B1, ZDHHC16, TXNDC5, SLC52A2, STK32B, GTSE1, SENP3, CCNB2,
YRDC, HNRNPL, HCN2, PDX1, TRIM54, ALDH3A2, PVR, MGAT5, CTNNB1, ACTR5, AAMP, PDIA3, CT45A10, NSUN2, RETREG1, PPP5C, DDB1, CYC1, FDPS, HSD17B10, ICMT, ASPH, MTA2, GAGE12H, EFTUD2,
CCR10, ACLY, TTLL12, DPH2, NOMO1, AC007325.4, DDT, KNSTRN, NUP160, CT45A6, LAPTM4B, GFPT2, GGT1, PIP4P1, KLF13, UBA1, PTGES3L-AARSD1, TOR1B, XPO6, RAB34, EDIL3, KIF22, RAP1GAP2, ADIPOR2, RHEBL1,
ATP13A2, PDXP, TM7SF3, MADD, QRICH1, SCN1B, ZMYND19, MCAT, CCDC51, AXIN1, CHST14, ZNF48, SNX17, CDC6, NIPA2, OIP5, ATG9A, BIN1, SURF4, SLC25A38, YARS2, HYOU1, DHRS13, SRPRB, UBL4A,
ABCF3, KIF26A, ULBP3, RNF145, LRP8, CCT5, PRAME, PTGFRN, P2RX6, PLA2G3, KRT10-AS1, ELP5, PPT2, RUVBL1, NSDHL, SARS2, LDHB, DUSP13B, DHCR7, ALG1, EIF5A, CTC-295J13.3, PPP1R26, NACC2, CRIM1,
RANGAP1, PSMD3, WDR46, EIF3B, TSEN54, BUB1B, FDFT1, SLC25A12, SH3BP5L, E2F1, RTL6, KIF2C, TPI1, TNFSF9, VANGL1, CCNB1, TBC1D25, HEATR6, CDK2, EXOSC4, COL4A5, NUP85, TMPRSS5, PKM, MTFP1,
KPNB1, PQBP1, BLTP2, YIF1A, CAMSAP1, KMT5A, HKDC1, CEP85, POLG, H2BC27P, FAM133A, USP19, PTPRJ, DPP3, MYDGF, CTNNA1, SCARB1, PSMC3, CENPO, IL27RA, MCAM, TUBG1, SOCS7, SPIN2B, RP11-616K22.1,
MAGEF1, CT45A3, TAB1, CT47A11, ZNF512B, POLRMT, VPS18, ATXN7L3, TMEM97, CDR2L, DHCR24, KIF1C, KCTD2, PIERCE2, BEGAIN, SLC16A1, METTL13, PUF60, RETREG3, MPDU1, BAP1, TMEM9, DNAJA3, DHX8, PEDS1-UBE2V1,
CYB5B, SLC46A1, AKAP1, MCRS1, JPH2, DOLPP1, SNTB1, KIF23, GTF3C2, H1-0, KLF1, SLC2A4RG, ACSL3, COASY, AFG3L2, PROC, TUBG2, ADRA1B, PARP1, ENTREP1, PIP4K2B, SLC16A5, TMEM185A, STK25, TNFRSF11B,
P4HB, B9D1, TEX36, STIM1, EXOSC5, ESYT1, ENKD1, DLX1, TMED3, ADPGK, DUSP14, TAOK2, WDR5, TMED9, INO80E, PRR9, ZNF592, GSR, MID1IP1, SQLE, RERG, PTDSS1, POLR3E, INTS13, MICB

Transcription factor: ETV4 (ETS variant transcription factor 4)
